Organism: Homo sapiens
Source: Enrichr library Orphanet Augmented 2021
Set type: genes associated with a disease
Resource: http://www.orphadata.org/

Genes (103):
- GLT8D2 (glycosyltransferase 8 domain containing 2)
- EMILIN1 (elastin microfibril interfacer 1)
- MRGPRF (MAS related GPR family member F)
- COL1A2 (collagen type I alpha 2 chain)
- DKK3 (dickkopf Wnt signaling pathway inhibitor 3)
- BOC (BOC cell adhesion associated, oncogene regulated)
- DPT (dermatopontin)
- COL6A3 (collagen type VI alpha 3 chain)
- CPZ (carboxypeptidase Z)
- EFEMP1 (EGF-like fibulin extracellular matrix protein 1)
- FAP (fibroblast activation protein alpha)
- FBLN1 (fibulin 1)
- CNN3 (calponin 3)
- C1QTNF5 (C1q and TNF related 5)
- IGFBP5 (insulin like growth factor binding protein 5)
- MXRA5 (matrix remodeling associated 5)
- CD248 (CD248 molecule)
- FNDC1 (fibronectin type III domain containing 1)
- C1S (complement C1s)
- COL14A1 (collagen type XIV alpha 1 chain)
- NPR2 (natriuretic peptide receptor 2)
- SVEP1 (sushi, von Willebrand factor type A, EGF and pentraxin domain containing 1)
- PDGFRA (platelet derived growth factor receptor alpha)
- COL1A1 (collagen type I alpha 1 chain)
- ADGRL4 (adhesion G protein-coupled receptor L4)
- ELN (elastin)
- NID2 (nidogen 2)
- SOD3 (superoxide dismutase 3)
- COL12A1 (collagen type XII alpha 1 chain)
- THBS2 (thrombospondin 2)
- HSPB6 (heat shock protein family B (small) member 6)
- LMOD1 (leiomodin 1)
- PDZRN3 (PDZ domain containing ring finger 3)
- BGN (biglycan)
- FBLN5 (fibulin 5)
- LOXL1 (lysyl oxidase like 1)
- TMEM47 (transmembrane protein 47)
- MFAP4 (microfibril associated protein 4)
- ADAMTSL1 (ADAMTS like 1)
- CCN4 (cellular communication network factor 4)
- PARVA (parvin alpha)
- RARRES2 (retinoic acid receptor responder 2)
- FMOD (fibromodulin)
- ISLR (immunoglobulin superfamily containing leucine rich repeat)
- PCDH18 (protocadherin 18)
- SULF1 (sulfatase 1)
- COL6A2 (collagen type VI alpha 2 chain)
- THY1 (Thy-1 cell surface antigen)
- COL15A1 (collagen type XV alpha 1 chain)
- ANGPTL2 (angiopoietin like 2)
- NFATC4 (nuclear factor of activated T cells 4)
- SGCD (sarcoglycan delta)
- COL16A1 (collagen type XVI alpha 1 chain)
- LAMA4 (laminin subunit alpha 4)
- CCN2 (cellular communication network factor 2)
- SLC2A10 (solute carrier family 2 member 10)
- GAS1 (growth arrest specific 1)
- AEBP1 (AE binding protein 1)
- PAMR1 (peptidase domain containing associated with muscle regeneration 1)
- PODN (podocan)
- CXCL12 (C-X-C motif chemokine ligand 12)
- ALDH18A1 (aldehyde dehydrogenase 18 family member A1)
- ANTXR1 (ANTXR cell adhesion molecule 1)
- LOX (lysyl oxidase)
- SCARA3 (scavenger receptor class A member 3)
- ECM2 (extracellular matrix protein 2)
- FBN1 (fibrillin 1)
- FIBIN (fin bud initiation factor homolog)
- PCOLCE (procollagen C-endopeptidase enhancer)
- COL5A1 (collagen type V alpha 1 chain)
- C1R (complement C1r)
- MXRA8 (matrix remodeling associated 8)
- MFAP2 (microfibril associated protein 2)
- FBXL7 (F-box and leucine rich repeat protein 7)
- COL3A1 (collagen type III alpha 1 chain)
- PDGFRB (platelet derived growth factor receptor beta)
- ACTA2 (actin alpha 2, smooth muscle)
- DCN (decorin)
- ADAMTS12 (ADAM metallopeptidase with thrombospondin type 1 motif 12)
- FBLN2 (fibulin 2)
- EDNRA (endothelin receptor type A)
- OLFML3 (olfactomedin like 3)
- LAMA2 (laminin subunit alpha 2)
- MMP2 (matrix metallopeptidase 2)
- CCDC80 (coiled-coil domain containing 80)
- CDH11 (cadherin 11)
- SSC5D (scavenger receptor cysteine rich family member with 5 domains)
- POSTN (periostin)
- ADAMTS2 (ADAM metallopeptidase with thrombospondin type 1 motif 2)
- COL6A1 (collagen type VI alpha 1 chain)
- DDR2 (discoidin domain receptor tyrosine kinase 2)
- COL5A2 (collagen type V alpha 2 chain)
- FSTL1 (follistatin like 1)
- ADAM33 (ADAM metallopeptidase domain 33)
- MEDAG (mesenteric estrogen dependent adipogenesis)
- ASPN (asporin)
- COL4A1 (collagen type IV alpha 1 chain)
- DENND2B (DENN domain containing 2B)
- LUM (lumican)
- PRRX1 (paired related homeobox 1)
- GJA1 (gap junction protein alpha 1)
- TAGLN (transgelin)
- EFEMP2 (EGF-like fibulin extracellular matrix protein 2)

Set: Autosomal dominant cutis laxa ORPHA:90348
